Organism: Danio rerio
Source: Gene Ontology annotations
Aspect: cellular component
Evidence codes: IBA biological aspect of ancestor; IDA direct assay; IEA electronic annotation

Genes annotated directly (2):
- inaa: is active in, IBA | located in, IDA PMID:27159642; IEA
- sync: located in, IEA

Genes annotated directly: colocalizes with, IBA (4):
dspa, dspb, evpla, plecb

Genes annotated directly: is active in, IBA (7):
- bfsp1
- bfsp2
- neff2
- nefla (neurofilament light chain a)
- nefmb (neurofilament medium chain b)
- nes (nestin)
- vimr1 (vimentin-related 1)

Genes annotated directly: is active in, IBA | located in, IEA (5):
desma, synm, nefma, inab, gfap

Further genes annotated to more specific terms (18):
vmac, krt5, si:dkey-222n6.2, krt96, krt18a.1, tchp, krt1-19d, krt18a.2, krt1-19e, sack1hb, eppk1, krt4, sack1ha, krt8, narf, krt15, zgc:136930, si:dkey-222f2.1

GO term: intermediate filament
A cytoskeletal structure that forms a distinct elongated structure, characteristically 10 nm in diameter, that occurs in the cytoplasm of eukaryotic cells. Intermediate filaments form a fibrous system, composed of chemically heterogeneous subunits and involved in mechanically integrating the various components of the cytoplasmic space. Intermediate filaments may be divided into five chemically distinct classes: Type I, acidic keratins; Type II, basic keratins; Type III, including desmin, vimentin and others; Type IV, neurofilaments and related filaments; and Type V, lamins.
Identifier: GO:0005882
Parent terms: is a polymeric cytoskeletal fiber; part of intermediate filament cytoskeleton
Child terms with annotated genes: lamin filament (1); keratin filament (16); type III intermediate filament (2)
